Organism: Mus musculus
Source: RegNetwork

Targets (345):
Nans, Tgfbr2, Ints13, Npr3, Ccdc28a, Trmt1l, Adss, Zfp91, Jade1, Hecw2, Capza2, Arap3, Kif23, Plac8, Fgf13, Rprd2, Zcchc10, Arhgap20, Rc3h1, Lmcd1, Nup58, Tcta, Rpsa, Kdm7a, Sec22b,
Mageb5, Sbno1, Gpr21, Zc3hav1l, Ash1l, Mmp16, Prkn, Tcerg1l, Kbtbd2, Hmgb1, Gabra1, Mccc2, Lats1, Cnot4, Ctnna1, Fam219b, Sp4, Slc29a3, Ago4, Tafa4, Tmco5b, Tbl1xr1, Gtf2a2, Mylip, Zfp292,
Zfp653, Hsbp1, Rhox8, Ssx2ip, Dclk1, Tsga10, Zfp367, Lsm3, Sf3a3, Sgms1, Leo1, Synj1, Nr3c1, Flrt1, Mospd3, Phf20l1, Bcl9, Epha5, Elavl2, Adamts6, Agbl2, Tent5c, Ttn, Slc7a6os, Zfp865,
Smim14, Col4a4, Chsy3, Virma, Hao2, Pcdh8, Gpt2, Drd1, Bri3, Chmp5, BC037034, Ca14, Zbtb2, Psg19, Smg1, Abca15, Myo1c, Ttc9, Epc1, Pkd2l1, Ttc4, Dzip1l, Zscan18, Ccnj, Zmat3,
Dcaf6, Ttc39b, Rbmx2, Sorbs2, Ranbp10, Cpxm2, Pdik1l, Papolg, Tmem161b, Pus7, Pja1, Fabp3, Hdlbp, Stx5a, Aff4, 5930403N24Rik, Prickle1, Med13, BC057079, Igsf11, Adhfe1, Erbin, Osbpl11, Lce1m, Cemip,
Psg25, Atp8b2, Cct7, Gucy2f, Cxxc4, Plekhh3, Cacna1e, Magohb, Slc23a3, Npy1r, Ikzf4, Acaca, Lrrc51, Efna4, Rab6a, Cdx4, Cisd1, Pex7, Ybx1, Hnrnpul2, Eipr1, Ankrd55, Itgb1, Gdnf, Tnfrsf11b,
Trip4, Tmed8, Pigp, Zfp423, Tdrd7, Atxn1l, Hmgb2, Ylpm1, AA986860, Atosb, Sox6, Hprt1, Trdn, Gmds, Zbtb4, Armh3, Marcks, Bud31, Nucks1, Trim72, Ctsk, BC049635, Kras, Tmem35a, Zfand6,
Samsn1, Smarce1, Itsn1, Cadm1, Ildr1, Rgs10, Rbm27, Caml, Hlf, Osgin2, Them4, Gpbp1, Esm1, Morc3, Vps35, Drc5, Ppm1b, Esr1, Dtna, Atxn7l3, Cadm2, Pcnx1, Sipa1l3, Etf1, Itgb1bp2,
Zeb2, Ppp2r5c, Tmem255a, Csk, Nfib, Mllt3, Clspn, Nfyc, Bsph1, Dhx40, Gpd2, Lrrc4c, Rpgrip1l, Olig3, Rfx3, Adipor1, Pten, Tubgcp4, Psma8, Tmem26, Col12a1, Slco2b1, Serbp1, Pcca, Itch,
St7, Neo1, Sst, Jarid2, Pcbp2, Spop, Zfp933, Tnfrsf11a, Tgfb2, Srr, Bcl2l11, Slc20a1, Col13a1, Fgf12, Pwwp2a, Dram2, Med1, Sap130, Ncoa1, Zc3h4, Prpf38b, Agps, Lrrc10, Ptger2, Elmo1,
Lin28b, Nacc1, Samtor, Dlx2, Celf2, Mxi1, Htr2c, Rbm18, Lamc1, L3mbtl4, Bcl11b, Prkce, B230219D22Rik, Mapre1, Syt16, Zfp207, Dazap1, Taok1, Tnpo2, Nhlh2, Abcd2, Jak2, Psg22, Nfkbid, Eml4,
Pom121, Kdm3a, Slain1, Ptx3, Erp29, Shc4, Isca2, Vash2, Atp8b1, Zeb1, Csde1, Syt9, Minpp1, Trim24, Hspb6, Dcun1d4, Hnrnpm, Ubn1, Dars1, Nmt1, Fam149b, Rnf138, Hdhd2, Akt1s1, Ostc,
Cebpg, Ehbp1, Rbbp5, Schip1, Scaf1, Usp33, Matr3, Anxa9, Pdcd10, Gpbp1l1, Galnt1, Ms4a13, Klhl5, Zc3h15, Nhlrc2, Spr, Rab11a, Hacd4, Smad7, Sh2b1, Gpr19, Htt, Cdk1, Axl, Wbp11,
Tial1, Garem1, Arid1a, Rsrp1, Tmem74b, Scd1, Nebl, Naa15, Nmu, Camk1d, Nln, Mbnl2, Mex3c, Slc24a3, Hsf5, Ythdf3, Aph1a, Fbxo33, Bahd1, Zfc3h1

Regulator: mmu-miR-216a-5p
